elevated erythrocyte sedimentation rate
Homo sapiens, Harmonizome dataset HPO Gene-Disease Associations

Link: http://compbio.charite.de/hpoweb/showterm?id=HP:0003565
Set type: phenotype
Association: gene-phenotype associations by mapping disease genes to disease phenotypes
Measurement: association by data aggregation

Genes (8):
- ITK (IL2 inducible T cell kinase)
- NLRP3 (NLR family pyrin domain containing 3)
- MEFV (MEFV innate immunity regulator, pyrin)
- TNFRSF1A (TNF receptor superfamily member 1A)
- TREX1 (three prime repair exonuclease 1)
- STING1 (stimulator of interferon response cGAMP interactor 1)
- PSMB8 (proteasome 20S subunit beta 8)
- MVK (mevalonate kinase)
